increased colon tumor incidence
Mus musculus, Mouse Genome Informatics, Mammalian Phenotype annotations of single-gene genotypes

greater than the expected number of neoplasms in the colon, usually in the form of a distinct mass, in a specific population in a given time period

Identifier: MP:0012436
Synonyms: increased colon tumour incidence
Parent terms: is a abnormal colon morphology; is a increased gastrointestinal tumor incidence
Child terms with annotated genes: increased colon hamartoma incidence (1); increased colon adenoma incidence (7)

Genes whose perturbation gives this phenotype (3):
- Bap1 (Brca1 associated protein 1): Bap1<em1Test>/Bap1<+> PMID:26896281
- Fem1a (fem 1 homolog a): Fem1a<tm1Seno>/Fem1a<tm1Seno> PMID:26439841
- Sgo1 (shugoshin 1): Sgo1<Gt(neo-btk)1Dai>/Sgo1<+> PMID:22262168

Further genes annotated to more specific terms (7):
- Tlr2 (toll-like receptor 2)
- Fpr2 (formyl peptide receptor 2)
- Ptprt (protein tyrosine phosphatase receptor type T)
- Bub1b (BUB1B, mitotic checkpoint serine/threonine kinase)
- Cdx2 (caudal type homeobox 2)
- Trp53inp1 (transformation related protein 53 inducible nuclear protein 1)
- Apc (APC, WNT signaling pathway regulator)
